mir-1972
Homo sapiens, miEAA, miRBase Family precursor

microRNAs (3):
- hsa-mir-1972-1
- hsa-mir-1972-2
- hsa-mir-5708
